Poly-N-acetyllactosamine
Homo sapiens, Harmonizome dataset HMDB Metabolites of Enzymes

An aminoglycan composed of a backbone of N-acetyllactosamine repeating units that are joined to each other via beta-(1->3)-linkages. (Chemical Entities of Biological Interest Ontology, CHEBI_26174)

Link: http://www.hmdb.ca/metabolites/HMDB06583
Set type: metabolite
Association: protein-metabolite associations by manual literature curation
Measurement: association by literature curation

Genes (8):
- B3GALT6 (beta-1,3-galactosyltransferase 6)
- B3GNT1
- B3GNT2 (UDP-GlcNAc:betaGal beta-1,3-N-acetylglucosaminyltransferase 2)
- B3GNT8 (UDP-GlcNAc:betaGal beta-1,3-N-acetylglucosaminyltransferase 8)
- CHST5 (carbohydrate sulfotransferase 5)
- CHST6 (carbohydrate sulfotransferase 6)
- GAL3ST3 (galactose-3-O-sulfotransferase 3)
- GCNT2 (glucosaminyl (N-acetyl) transferase 2 (I blood group))
